ribonuclease III activity
Arabidopsis thaliana, Gene Ontology annotations

Catalysis of the endonucleolytic cleavage of RNA with 5'-phosphomonoesters and 3'-OH termini; makes two staggered cuts in both strands of dsRNA, leaving a 3' overhang of 2 nt.

Identifier: GO:0004525
Parent terms: is a RNA endonuclease activity producing 5'-phosphomonoesters, hydrolytic mechanism; is a double-stranded RNA-specific ribonuclease activity
Aspect: molecular function
Evidence codes: IBA biological aspect of ancestor; IEA electronic annotation; IMP mutant phenotype

Genes annotated directly (4):
- RTL2 (RNAse THREE-like protein 2): enables, IMP PMID:18158302; IEA; IBA
- AT3G13740 (Ribonuclease III family protein): enables, IEA
- HYL1 (dsRNA-binding domain-like superfamily protein): enables, IBA
- AT1G55140 (Ribonuclease III family protein): enables, IEA

Genes annotated directly: enables, IEA; IBA (8):
RTL3, RTL1, AT4G37510, DCL2, DCL4, DCL3, NFD2, DCL1
